Organism: Homo sapiens
Source: miEAA, miRTarBase mature

microRNAs (2):
hsa-miR-132-3p, hsa-miR-335-5p

microRNA set: CST9L
